TFEB (transcription factor EB)
Homo sapiens, TFLink, small- and large-scale evidence

Targets (1169):
PIP4P2, TPRG1L, DLG2, EPG5, GIGYF2, NDUFAF6, HELQ, F13A1, RDH13, ORAI2, SH2D3C, ILF3, CORO7, HACL2, HOXA11, SRRD, LIG1, UBXN6, DIAPH1, SH2D5, TLCD3A, HMOX1, HHEX, BTK, KIAA1217,
TACC3, PKD1L1, TBC1D15, KLHL22, KRT36, SEZ6, CRCP, GALK2, C6orf62, FAM167B, CHIC1, WASHC5, CACUL1, ATP6V0B, BOD1, TG, CNPPD1, DGKI, PDCD1LG2, PAWR, PEX5, HSPBAP1, FKBP1A, SNRPE, MARK1,
PPP3R1, TRIM47, RMC1, LMNB1, NCKAP1, TDP2, ACRBP, AKR7A2, RAB32, VAPA, NLRC5, NR1D1, SLC35A5, RASGRP3, B3GAT3, ECE1, MYL12A, PCID2, MCTP1, LRP1, SLMAP, CACYBP, KCTD5, PPT1, CDKL3,
CTSA, NUDCD3, RAD23A, LNPK, PHLDB1, CLCN7, RELB, PUM2, DNAH12, TNPO2, PLEKHB2, KLF6, PGK1, SLC16A1, ACOT7, EIF5A2, SLC66A1, DOCK5, CPED1, SKIL, IGF2R, STAB1, MRPS18B, SIK3, HTATIP2,
PZP, SLC25A32, PLEKHA7, PIP4P1, KAT5, MRPS31, PPP1R10, ADTRP, ELP3, SEMA6B, MAPKAPK3, ARHGAP12, SEC14L1, CXCL8, GRN, LMNA, NPTN, SLC36A1, PRKCB, PISD, FAM149B1, HPS4, ISG20, SKAP2, FEZ2,
PHTF2, DENND6A, SLC35B2, NEK6, USHBP1, GPX1, INPP4B, BRI3, WWP2, TNS1, TYRP1, CALHM6, PRR5L, SPRY2, GLA, DROSHA, GEM, MYO19, SNX16, UQCRH, IFI16, ZBTB1, OSGEP, TAF6L, S100A2,
ACOX1, SIGLEC15, COX7A2, AIDA, NOCT, RALGPS1, IFI27, VMP1, PACSIN2, CENPP, YAP1, IL4I1, CD68, VPS18, MLST8, SNX2, UTP11, CORO1C, HIVEP3, TRPV2, SQSTM1, TMEM161B, CD34, PPP1R12B, XPO1,
DCAF13, ENTREP1, EIF2S1, THAP6, CD63, MCOLN1, MBD6, ZNF521, GDF15, RAB31, SUSD1, DPP7, KIF17, CD2BP2, RNF215, MIPEP, SYNJ2, SSBP3, AP3D1, GNS, GIN1, GTF2F2, RIMKLB, ENO3, CATSPERD,
EHMT2, PPFIBP2, SKIC3, TUT1, RFX2, EDEM1, RAD9A, ZNF669, CHCHD3, STAT1, C19orf47, MDM2, CCNB3, CEP63, PTGR3, ACVR1, XPNPEP3, MSANTD3, LATS2, YES1, HABP2, CDKN1B, CLN6, CLMB, PDCD6,
KDM4C, LARP1, FAXDC2, HIVEP1, ITPR1, CLCN6, SMAD3, ARHGEF28, TBX15, ERG, WASHC4, SLC25A45, SUB1, ATF5, WDR62, OSBPL8, CTSD, NFATC3, CACNB1, BAX, WASL, ABCB9, MTCH2, MAPK1, TMEM116,
NRROS, PSMD9, SLC35E3, AHI1, LYSET, MED28, ACAD9, LY96, CXCL16, EXOC1, QTMAN, PRPF3, CASP4, UVRAG, HPS5, TCF12, MGLL, PCM1, SLC2A13, ANKRD11, VAC14, SLC38A7, ARAP3, CDH5, ARFGEF2,
ETV6, PHF3, GIT2, SNX13, PIGT, RGS12, DENND1A, FUBP3, CCRL2, C1QTNF6, RND3, CAMTA1, TBC1D9, INKA2, WEE1, KIFC3, TBC1D13, MEPCE, EP300, CTNNA1, ITGAX, ID2, SLC35F6, KLHL6, ZCCHC2,
ARHGDIA, ASPSCR1, ZNF507, FLRT2, EIF3A, ZCWPW1, ZSCAN9, CATSPERB, USP31, ZNF836, SULT1B1, ZBTB38, NRAS, RIMOC1, RMND1, TOP3A, PIGW, CUL9, SH3BP4, BNIP3L, SRSF2, ZNF239, SACK1G, IFIT3, MORC2,
MCM2, CFAP161, BTBD19, ZNF622, SERF2, SH3BP5, RRAGC, NSUN2, SLC67A1, IL34, GOLGA1, ZAR1L, VSIG10, FOXJ3, ARFIP1, SSR3, BCL2, GCNT2, EIF4A3, BBX, UBE2B, PIKFYVE, TSGA10, DDX54, CD22,
MYH9, ZSCAN21, PATL1, LRRC41, ADCK1, LBX2, EFCAB13, ESRP2, NNT, HNRNPD, HERC5, AP5Z1, TNFAIP3, APEX1, QKI, MROH1, POMT1, ABR, LTBP1, RETREG2, SRD5A1, NINJ2, HMGA2, CHM, MFF,
HEXB, RCBTB2, MAFB, CMIP, HECW2, TBCEL, LRRC8A, CREM, ERVFRD-1, BPTF, TRAPPC8, SLC16A13, CUTA, CFAP251, BCL2L13, SLC38A2, ZNF483, BSG, APC, HSD17B14, SERPINE1, TADA1, PDE12, ATP7A, MRPS15,
EIF4G1, RNF166, TINAGL1, MYOM3, SPPL3, ABHD12, PEPD, RNASEK, CC2D1B, DNPH1, SLC7A8, VEGFB, TMEM17, CDKN2C, LPIN2, EPHA4, GET4, CYREN, NAA50, ERBIN, SLC7A5, P4HB, ADAT3, STK10, MIEN1,
SYNCRIP, AKT1S1, FNIP1, CDK14, NR1D2, ZNF292, HAGH, UTP25, UBA52, COMMD3, LRRC37B, ZSWIM8, PRPSAP1, TMC6, LTAP1, MGST3, KIFC1, PARVB, GUF1, PGAP6, STRADA, TLR4, DMAC2L, DUSP7, RCBTB1,
TXNL1, RALB, MAFK, LRIG3, S100A6, BLOC1S6, ATP6V0D1, NREP, WDR6, ESM1, MT2A, TRIB3, LSM14B, CLTA, IGF1R, CAMK2D, ZBTB25, OAT, MFSD11, TSC1, MTDH, DNAAF1, SWAP70, SAMD4A, RPL36AL,
SMYD5, LYPD1, GALE, DLC1, UBE2R2, STAT3, LACTB2, PLSCR4, COX5A, CYBRD1, LAMC1, CORO7-PAM16, GARS1, RUMY1, ANKRD50, SHKBP1, SLC25A38, DCPH1, ESRRA, DBP, MARF1, SLC25A16, SSTR5, NOL8, NRBP1,
PRKCH, NAGPA, RELL1, RACK1, HNRNPH2, CCN3, ACOT13, CACNA1A, MAPK12, KLF4, C9, DDX39A, SNX8, PNKP, FDX2, ATP6V0A1, FABP4, SRRM1, SMNDC1, PRRC2C, MTUS1, HDAC9, ZC3H4, SMAD6, RAPGEF2,
PLD3, DNAJC13, SPOCD1, SLC33A1, TNKS2, AFF4, ZEB1, FBXO31, CARD8, KAT14, ERP29, KLK9, NCOA2, SEPTIN9, ZNF76, ATP6V1B2, BROX, HS1BP3, HPN, STMN1, LIMS1, CORO1B, CCDC82, RAB7A, GNL1,
GIPC1, KAT6A, MICALL1, MAEA, FBXO30, TMEM232, TAF4B, GBA1, ANPEP, ZBTB40, TOP1MT, G6PC3, TSNARE1, MIDN, CREBRF, TSR3, CUL4B, CP, ICAM2, NAP1L1, GAPDH, RBPJ, SDE2, SAE1, HNRNPL,
HEXA, E2F6, METTL6, CNOT8, ACIN1, H2AZ1, RCHY1, EXD3, HDAC5, ITPR2, NAPA, FARP2, SPATA12, SLC25A13, RRAGB, BRCA2, PDXK, NOS3, IFT38, CHCT1, PIAS4, ATP13A3, RNASE6, LDLRAD4, ST3GAL6,
HCFC2, FAAP100, ELK3, USP32, FCGRT, PRDX5, TMEM273, CPA3, GATAD2A, ANKRD28, STAT6, TBL1X, SMAD1, MEF2C, MAP4, TFB1M, WDFY4, PANK3, NAV3, NUTM1, DYRK4, GADD45G, EFHC1, CNRIP1, GMNN,
CEP120, RHOT1, HNRNPF, AHNAK2, MYO1E, DAZAP2, ACAP2, PPM1H, EPAS1, ACOD1, MECP2, ZBTB17, MAX, NFIA, PPP2R1B, PHC3, ANKRD12, PNISR, AOPEP, RPL19, UBA7, GTSF1L, RAPGEF3, TUBB4B, ABCC2,
CFDP1, BBS9, CAPN7, LIMK1, GABBR2, UAP1L1, CSF3, RBM19, PHF20L1, ASAP1, CAP1, TYR, TXNRD2, RBM15B, GLMP, LONP1, NDUFV2, MRGPRX4, ATP6V1G1, WDR37, NEU1, STRADB, TSHZ1, SPATS2, BNC2,
ANKRD1, DNAJB5, CELF1, PTCH1, SYNRG, PICALM, SP140, ARAP1, NEURL2, TAMALIN, BCL9L, YOD1, ERCC1, ADAMTS18, TOMM20, LTBR, GFI1B, HOXA5, ARMCX1, MED24, FMR1, NRP1, LRBA, JOSD1, SLC51B,
DYNLT4, EFHB, RAI14, ASXL2, IRF2BP2, CCNL1, ACTN2, RARA, VPS26A, LAMTOR1, ERN1, TNRC6B, ITGA7, TRPM1, DOCK9, TMCC3, KBTBD2, ATP6V1E1, DUSP3, SLC6A12, COL27A1, DPY19L3, OSER1, PKD1L2, SLC16A5,
ZNF503, LEMD2, ATP6V0E1, CCDC9, SDHC, SMCR8, MED15, CLEC2B, CTNS, PDZRN3, CXCL11, TRBV13, KCP, ATP6V1A, FHIP1B, CEP162, CDK4, MFSD1, WASHC2A, CLDN6, MGAT2, NMRAL1, TPP1, SUMF1, INSIG1,
GALNS, UBE4B, FOSL2, NAB2, NFATC4, LAMB4, ADGRG1, MCRIP1, ATF4, DVL2, MTHFR, RPUSD4, CXCL2, NSMAF, CLTC, RPS9, FTL, CRACD, STK4, CEP135, APP, KIF23, PCGF2, AXL, ST13,
EMC2, FAM222B, CUEDC1, MPG, TRAC, DOLK, ATP6V1D, MRPL20, CUL5, PFN1, VPS37B, PLIN2, NUP62, KLHL12, ALOX5AP, UBE2Q1, ALDH1A2, REPIN1, SGMS1, LYPLAL1, SIRT1, TRIM37, HMGA1, RUSC2, SPG7,
PRR3, SLC6A6, HBP1, SCAMP4, SLC12A8, ALG1, DDIT3, TRAF5, ZC3H11A, HERPUD1, RIN1, LCORL, ARHGAP31, TUBA1B, ANKRA2, RAPGEF6, ARIH2OS, DAB2, RHBDF1, ZNF512, UQCC6, HCFC1R1, CRBN, KHSRP, UTP15,
TMC8, SLC48A1, TRAK2, COL12A1, ARL8B, CMC2, UACA, GATD1, BMI1, CIPC, SPHK1, SUPV3L1, ISLR2, WDR81, METTL13, UBAP2L, VPS11, UVSSA, PPIP5K2, SNIP1, DUSP4, SRGAP3, WAC, CASP12, RHOJ,
XKR9, IDH1, BACH1, VPS41, BEST3, ZNF316, ADAMTS3, TGFBR2, ARSK, SDAD1, SLC25A46, PPP1R18, AKNAD1, FAR2, TRAV13-2, SLC16A7, ATP6V0C, TSLIG1, CISD2, TSR2, ICAM1, ZNF384, GALNT10, PRCP, TRIB1,
BBS5, BAALC, NHLRC1, JMJD1C, AVL9, FGGY, FBXO24, PTPRM, TCF4, PLEKHA6, MGST2, CRIPAK, ARHGAP23, ADAMTS6, CLIP4, ZNF438, PKM, TMEM126B, VPS33A, SLC22A5, MFNG, COMMD4, MTHFD1L, EVA1C, LONRF3,
NFX1, NHLRC2, SCAF11, HOXA9, SBNO1, TPRA1, RNASEK-C17orf49, GPM6A, EFEMP1, HAPSTR1, SLC2A3, MAP1LC3B, MOAP1, LRRC37A3, GNPDA1, KLHL3, CLN3, SPART, HPS3, TRMT112, CALD1, STX4, THAP8, MYCT1, NOP10,
BCR, ITGA5, KHDRBS1, PAM, STING1, CCDC125, ZNF280D, ALS2, IRS2, FNBP4, SCG5, AP3M2, U2SURP, SLC3A2, ATP6V1C1, TGFBI, C2, ARRB1, HOXD10, WDR90, STEAP1B, TZMP1, DYRK1A, ARHGEF2, WSB2,
AMPD3, RUNX1T1, NAGLU, ZC3H18, FAF1, ZNF322, DUSP6, DIAPH2, HSDL1, EIF4B, ELP2, SSR1, RNF220, ECD, PCED1A, CEP164, MAPRE2, GNB2, RBFOX2, TIMM13, CYSTM1, SCAMP5, PCNX4, LY6K, STIP1,
FAM3D, HOXA7, TRIM25, PTPA, ANAPC13, PLAU, TEX10, SGK1, HMGXB3, DNAH11, RITA1, NAMPT, MAP4K1, C6orf52, NSMCE2, GPR137B, EIF4E, APLN, UTP4, KLF3, GAA, OPN5, KLHL5, ROBO4, SIRAL1,
ATG3, SPG11, ZBED6, PGM1, ATP2B1, TIGD6, UBE3D, ENAH, GALT, AMDHD2, AKAP13, FAM124B, PLEKHM1, GTF2H1, COMMD3-BMI1, RERE, GNPTG, GATAD1, POLA2, MDM4, PRMT3, TRPC4AP, MAST1, CD164, THUMPD3,
SORBS1, VPS26C, TUBB, NCOA3, SIRPB2, EHD1, TUBB6, FLCN, NUP188, COPRS, REV1, GP6, TUBAL3, RNMT, CENPA, UBE2D3, RAB5A, BLOC1S1, MICU1, RAB21, MRPL36, PLD6, MYO18B, MAPKAP1, CAST,
NEMP1, DHX35, OTUD3, NUDT9, WBP1L, ABL2, JAK1, SPNS1, ATIC, PDP1, APH1B, SRGAP2, CLIP1, MIMS1, XXYLT1, PIGX, GMFB, IP6K1, LAMTOR4, GBE1, THNSL1, TM9SF3, SLC71A1, KANSL1L, ZNF263,
TRMT5, ATXN3, PHKB, PLEKHO1, SLC38A6, OTUD7B, CNIH3, RBBP4, EFHD2, ACP5, CD5L, SLC49A4, PPID, PSMD1, HSP90AA1, TRAPPC2L, OSGIN1, SHPK, PET117, FRMD3, SF3B5, RPS6KA3, CTSB, BHLHE40, HMG20A,
ACCS, USP9X, PPP1R3E, KLK6, TBC1D5, USP36, TSPAN4, MRPS18C, RPL27, SEC11C, CREB3L4, TBC1D17, TBC1D8, ABRACL, FAHD1, SSH1, ANXA4, STX6, APOLD1, GZF1, LAMTOR3, WLS, SLC35D4, EGLN2, LIPT1,
SLC60A2, OSTM1, LSM5, TRPM7, MAPK13, OXCT1, MAPK6, VPS16, GABARAP, IGF2BP3, RNF185, LAMP1, HIBCH, CANX, UBAP2, UGGT1, WASHC2C, EIF3K, MAFG, BFSP1, GLT8D2, TPM3, DUSP1, EDN1, ENKUR,
GADL1, JAM3, RAET1E, HIF1A, PRKAR2B, TRAJ7, ZNF318, HPS1, CLUH, SLC25A33, TRIP6, ATP6V1H, LZTFL1, ZNF775, GTF2A1, MAPK3, TNFRSF14, DCK, IRF9
